Gene set: Acquired angioedema
Species: Homo sapiens
Database: Enrichr library Rare Diseases AutoRIF Gene Lists
Set type: genes associated with a disease
Resource: https://amp.pharm.mssm.edu/geneshot/

Genes (29):
FES, C4B, C2, NOTCH2, F12, CRP, IGHV1-2, ABO, CAD, C4A, GCA, APCS, C1R, SERPING1, POR, C5, C3, XPNPEP2, BIRC3, MARCO, CD5, KIT, CD4, ACE, SRI,
SCD, C1S, HP, PNP
